metanephric nephron development
Canis lupus familiaris, Gene Ontology annotations

The process whose specific outcome is the progression of a nephron in the metanephros over time, from its formation to the mature structure. A nephron is the functional unit of the kidney.

Identifier: GO:0072210
Parent terms: is a nephron development; part of metanephros development
Child terms with annotated genes: metanephric glomerulus development (8); metanephric nephron morphogenesis (13)
Aspect: biological process
Evidence codes: IEA electronic annotation

Genes annotated directly (1):
- TFAP2B (transcription factor AP-2 beta): involved in, IEA

Further genes annotated to more specific terms (20):
- WT1 (WT1 transcription factor)
- CD34 (CD34 molecule)
- GDNF (glial cell derived neurotrophic factor)
- HES5 (hes family bHLH transcription factor 5)
- PDGFRB (platelet derived growth factor receptor beta)
- AQP1 (aquaporin 1)
- SOX9 (SRY-box transcription factor 9)
- PKD2 (polycystin 2, transient receptor potential cation channel)
- GREM1 (gremlin 1, DAN family BMP antagonist)
- LGR4 (leucine rich repeat containing G protein-coupled receptor 4)
- PAX8 (paired box 8)
- SIX2 (SIX homeobox 2)
- PDGFB (platelet derived growth factor subunit B)
- LHX1 (LIM homeobox 1)
- SMO (smoothened, frizzled class receptor)
- SALL1 (spalt like transcription factor 1)
- TCF21 (transcription factor 21)
- OSR1 (odd-skipped related transcription factor 1)
- PDGFRA (platelet derived growth factor receptor alpha)
- KIF26B (kinesin family member 26B)
